# globoside biosynthetic process (GO:0001576)

Organism: Mus musculus
Source: miEAA, GO Annotations indirect mature

microRNAs (3):
- mmu-miR-1199-5p
- mmu-miR-3089-5p
- mmu-miR-1195
